tetracycline transmembrane transporter activity (GO:0008493)
Homo sapiens, miEAA, GO Annotations indirect mature

microRNAs (4):
hsa-miR-1-3p hsa-miR-124-3p hsa-miR-192-5p hsa-miR-7-5p
